Organism: Mus musculus
Source: Mouse Genome Informatics, Mammalian Phenotype annotations of single-gene genotypes

Genes whose perturbation gives this phenotype (10):
- Hyal2 (hyaluronoglucosaminidase 2): Hyal2<tm1.1Bfla>/Hyal2<tm1.1Bfla> PMID:18772348
- Pax1 (paired box 1): Pax1<un-i>/Pax1<un-i> PMID:16093716; Pax1<tm1Neu>/Pax1<tm1Neu> PMID:9671740
- Rai1 (retinoic acid induced 1): Rai1<tm1Jrl>/Rai1<tm1Jrl> PMID:15746153
- Rarb (retinoic acid receptor, beta): Rarb<tm1Mma>/Rarb<tm1Mma> PMID:9240560
- Hoxd3 (homeobox D3): Hoxd3<tm2Mrc>/Hoxd3<tm3(Hoxa3)Mrc> PMID:10688203
- Phc2 (polyhomeotic 2): Phc2<tm1Hko>/Phc2<tm1Hko> PMID:16024804
- Rarg (retinoic acid receptor, gamma): Rarg<tm1Ipc>/Rarg<tm1Ipc> PMID:9240560
- Hoxb3 (homeobox B3): Hoxb3<tm1Mrc>/Hoxb3<tm1Mrc> PMID:9441667
- Shh (sonic hedgehog signaling molecule): Shh<Dsh>/Shh<+> PMID:8270769
- Rara (retinoic acid receptor, alpha): Rara<tm1Ipc>/Rara<tm1Ipc> PMID:9240560

Phenotype: fusion of atlas and odontoid process
the large protuberance that projects upward from the cervical axis (C2), around which the cervical atlas normally rotates, is instead fused to elements of the atlas; the odontoid process may or may not remain attached to the axis
Identifier: MP:0010701
Synonyms: atlas and odontoid process fusion; C1 anterior arch and dens fusion; fused atlas and odontoid process; fusion of AA and dens
Parent terms: is a abnormal cervical atlas morphology; is a cervical vertebral fusion; is a abnormal odontoid process morphology
